Compound: WAY-635181
Species: Homo sapiens
Database: Probes & Drugs

Targets (12):
- MAPT (microtubule associated protein tau): biochemical pActivity 5.0
- RUNX1 (RUNX family transcription factor 1): biochemical pActivity 5.14
- ALDH1A1 (aldehyde dehydrogenase 1 family member A1): biochemical pActivity 4.42
- MCL1 (MCL1 apoptosis regulator, BCL2 family member): biochemical pActivity 5.31
- MAPK1 (mitogen-activated protein kinase 1): biochemical pActivity 4.95
- GAA (alpha glucosidase): biochemical pActivity 4.5
- KDM4E (lysine demethylase 4E): biochemical pActivity 4.5
- GLA (galactosidase alpha): biochemical pActivity 4.4
- POLB (DNA polymerase beta): biochemical pActivity 4.3
- HPGD (15-hydroxyprostaglandin dehydrogenase): biochemical pActivity 4.4
- L3MBTL1 (L3MBTL histone methyl-lysine binding protein 1): biochemical pActivity 4.55
- CBFB (core-binding factor subunit beta): biochemical pActivity 5.14
